GO term: serotonin uptake
Species: Caenorhabditis elegans
Database: Gene Ontology annotations
Description: The directed movement of serotonin into a cell, typically presynaptic neurons or glial cells. Serotonin (5-hydroxytryptamine) is a monoamine neurotransmitter occurring in the peripheral and central nervous systems.
Identifier: GO:0051610
Synonyms: 5-HT uptake; 5-hydroxytryptamine uptake; 5HT uptake; serotonin import
Parent terms: is a organic hydroxy compound transport; is a nitrogen compound transport; is a neurotransmitter reuptake
Aspect: biological process
Evidence codes: IBA biological aspect of ancestor; IEA electronic annotation; IMP mutant phenotype

Genes annotated directly (2):
- cat-1 (Major facilitator superfamily (MFS) profile domain-containing protein): involved in, IEA
- mod-5 (Transporter): involved in, IMP PMID:11487610; IBA
